Set: TG(20:4(5Z,8Z,11Z,14Z)/22:2(13Z,16Z)/20:4(8Z,11Z,14Z,17Z))
Species: Homo sapiens
Database: Harmonizome dataset HMDB Metabolites of Enzymes
Link: http://www.hmdb.ca/metabolites/HMDB54238
Set type: metabolite
Association: protein-metabolite associations by manual literature curation
Measurement: association by literature curation

Genes (34):
- MGLL (monoglyceride lipase)
- APOE (apolipoprotein E)
- LPL (lipoprotein lipase)
- CES1 (carboxylesterase 1)
- LIPC (lipase C, hepatic type)
- PNLIPRP2 (pancreatic lipase related protein 2 (gene/pseudogene))
- PNPLA4 (patatin like domain 4, phospholipase and triacylglycerol lipase)
- P4HB (prolyl 4-hydroxylase subunit beta)
- SLC27A1 (solute carrier family 27 member 1)
- MOGAT3 (monoacylglycerol O-acyltransferase 3)
- PNLIPRP1 (pancreatic lipase related protein 1)
- LIPG (lipase G, endothelial type)
- CD36 (CD36 molecule (CD36 blood group))
- APOB (apolipoprotein B)
- MOGAT2 (monoacylglycerol O-acyltransferase 2)
- APOA1 (apolipoprotein A1)
- APOA4 (apolipoprotein A4)
- CPT1A (carnitine palmitoyltransferase 1A)
- APOA5 (apolipoprotein A5)
- MOGAT1 (monoacylglycerol O-acyltransferase 1)
- CEL (carboxyl ester lipase)
- CPT2 (carnitine palmitoyltransferase 2)
- PNLIP (pancreatic lipase)
- MTTP (microsomal triglyceride transfer protein)
- PNPLA3 (patatin like domain 3, 1-acylglycerol-3-phosphate O-acyltransferase)
- DGAT2 (diacylglycerol O-acyltransferase 2)
- LIPE (lipase E, hormone sensitive type)
- LIPF (lipase F, gastric type)
- LIPA (lipase A, lysosomal acid type)
- CPT1B (carnitine palmitoyltransferase 1B)
- APOC3 (apolipoprotein C3)
- PLB1 (phospholipase B1)
- DGAT1 (diacylglycerol O-acyltransferase 1)
- CETP (cholesteryl ester transfer protein)
